# absent Purkinje cell layer

Organism: Mus musculus
Source: Mouse Genome Informatics, Mammalian Phenotype annotations of single-gene genotypes

there is no evidence of the cell layer that lies just underneath the molecular layer of the cerebellar cortex, normally containing the neuronal cell bodies of the Purkinje cells arranged side by side in a single layer, and candelabrum interneurons vertically oriented between the Purkinje cells

Genes whose perturbation gives this phenotype (1):
- Lmnb2 (lamin B2): Lmnb2<tm1Ccof>/Lmnb2<tm1Ccof> PMID:20145110

Identifier: MP:0009718
Parent terms: is a abnormal cerebellar Purkinje cell layer morphology
